microRNA set: T-helper 1 cell differentiation (GO:0045063)
Species: Rattus norvegicus
Database: miEAA, GO Annotations indirect mature

microRNAs (1):
rno-miR-141-3p
